exosome
Mus musculus, miEAA, miRandola mature

microRNAs (10):
mmu-miR-322-5p, mmu-miR-146a-5p, mmu-miR-222-3p, mmu-let-7b-5p, mmu-miR-29b-3p, mmu-miR-21a-5p, mmu-miR-342-3p, mmu-miR-122-5p, mmu-miR-128-3p, mmu-let-7i-5p
